MRPL58 (Homo sapiens): relations recorded in curated interaction databases

MRPL58 interacts with AARS2 (IntAct/BioGRID) [PMID 20186120, 34079125]; AASS (IntAct/BioGRID) [PMID 20186120]; ABCB7 (IntAct/BioGRID) [PMID 20186120]; ACAD9 (IntAct/BioGRID) [PMID 20186120, 32877691]; ACADVL (IntAct/BioGRID) [PMID 20186120]; ACAT1 (BioGRID) [PMID 32877691]; ACOT1 (BioGRID) [PMID 32877691]; ACOT2 (BioGRID) [PMID 32877691]; ACOT9 (IntAct/BioGRID) [PMID 20186120]; AFG3L2 (IntAct/BioGRID) [PMID 20186120, 32877691]; AGK (IntAct/BioGRID) [PMID 20186120]; AIFM1 (IntAct) [PMID 20186120]; AK4 (BioGRID) [PMID 32877691]; ALAS1 (BioGRID) [PMID 32877691]; ALDH18A1 (IntAct/BioGRID) [PMID 20186120]; ALDH1B1 (IntAct) [PMID 20186120]; ALDH1L2 (IntAct/BioGRID) [PMID 20186120]; ALDH2 (IntAct/BioGRID) [PMID 20186120]; ANGEL2 (BioGRID) [PMID 32877691]; ANXA7 (BioGRID) [PMID 11278415]; AP2M1 (IntAct/BioGRID) [PMID 20186120]; APP (BioGRID) [PMID 21832049]; ATAD3A (IntAct) [PMID 20186120, 22453275]; ATAD3B (IntAct/BioGRID) [PMID 20186120]; ATP5F1A (IntAct/BioGRID) [PMID 20186120].
MRPL58 interacts with ATP5F1B (IntAct/BioGRID) [PMID 20186120, 32877691]; ATP5F1C (IntAct/BioGRID) [PMID 20186120]; ATP5MF-PTCD1 (BioGRID) [PMID 32877691]; ATP5MG (IntAct/BioGRID) [PMID 20186120]; ATP5PB (IntAct/BioGRID) [PMID 20186120, 32877691]; ATP5PD (IntAct/BioGRID) [PMID 20186120, 32877691]; ATP5PO (BioGRID) [PMID 32877691]; ATPAF1 (BioGRID) [PMID 32877691]; ATXN7L3 (IntAct/BioGRID) [PMID 24981860]; AUH (BioGRID) [PMID 32877691]; AURKAIP1 (IntAct) [PMID 32737313]; BCS1L (BioGRID) [PMID 32877691]; C1QBP (IntAct/BioGRID) [PMID 20186120, 32877691]; C8orf82 (BioGRID) [PMID 32877691]; CALU (BioGRID) [PMID 22939629]; CARS2 (BioGRID) [PMID 32877691]; CD5 (BioGRID) [PMID 11123317]; CDH2 (BioGRID) [PMID 22939629]; CDK5RAP1 (BioGRID) [PMID 32877691]; CENPV (BioGRID) [PMID 32877691]; CHCHD1 (IntAct/BioGRID) [PMID 20186120, 32737313]; CLPTM1 (BioGRID) [PMID 22939629]; CLPX (IntAct/BioGRID) [PMID 20186120, 32877691]; COQ5 (BioGRID) [PMID 32877691]; COQ8A (IntAct/BioGRID) [PMID 20186120].
MRPL58 interacts with COX4I1 (IntAct/BioGRID) [PMID 20186120, 32877691]; CPT2 (IntAct/BioGRID) [PMID 20186120]; CS (BioGRID) [PMID 32877691]; CYC1 (BioGRID) [PMID 22939629]; CYLD (BioGRID) [PMID 27591049]; DAP3 (IntAct/BioGRID) [PMID 20186120, 23892058, 32737313, 32877691]; DBT (IntAct/BioGRID) [PMID 20186120, 32877691]; DDX28 (IntAct/BioGRID) [PMID 20186120, 22939629]; DDX39B (BioGRID) [PMID 32877691]; DDX50 (BioGRID) [PMID 32877691]; DDX54 (BioGRID) [PMID 32877691]; DHX30 (IntAct/BioGRID) [PMID 20186120, 32877691]; DKC1 (BioGRID) [PMID 32877691]; DLAT (BioGRID) [PMID 32877691]; DLD (IntAct) [PMID 20186120]; DLST (BioGRID) [PMID 32877691]; DNAJA3 (IntAct/BioGRID) [PMID 20186120]; DNAJC15 (BioGRID) [PMID 33957083]; DNAJC19 (BioGRID) [PMID 33957083]; DNAJC28 (BioGRID) [PMID 33957083]; ECH1 (IntAct/BioGRID) [PMID 20186120]; ECHS1 (BioGRID) [PMID 32877691]; ECI1 (IntAct/BioGRID) [PMID 20186120]; ECSIT (BioGRID) [PMID 32877691]; EIF2AK2 (BioGRID) [PMID 32877691].
MRPL58 interacts with EIF4H (BioGRID) [PMID 22939629]; ELAC2 (BioGRID) [PMID 32877691]; ERAL1 (IntAct/BioGRID) [PMID 20186120, 32877691]; ERCC6 (BioGRID) [PMID 31722399]; ERGIC1 (BioGRID) [PMID 22939629]; ERLIN2 (IntAct/BioGRID) [PMID 20186120]; ETFA (IntAct/BioGRID) [PMID 20186120, 32877691]; ETFB (BioGRID) [PMID 32877691]; EXOC1 (IntAct) [PMID 31413325]; FAHD1 (BioGRID) [PMID 33961781]; FARS2 (IntAct/BioGRID) [PMID 20186120]; FASTKD1 (IntAct) [PMID 20186120]; FASTKD2 (IntAct/BioGRID) [PMID 20186120, 32877691]; FASTKD5 (BioGRID) [PMID 32877691]; FECH (BioGRID) [PMID 32877691]; FGF11 (BioGRID) [PMID 28027390]; FLAD1 (IntAct/BioGRID) [PMID 20186120]; FLOT1 (BioGRID) [PMID 22939629]; GADD45GIP1 (IntAct/BioGRID) [PMID 20186120, 25278503, 28892042, 32737313, 32877691, 33961781]; GATB (BioGRID) [PMID 32877691]; GATD3 (BioGRID) [PMID 32877691]; GFM1 (IntAct/BioGRID) [PMID 32737313, 32877691]; GLDC (IntAct) [PMID 20186120]; GLS (BioGRID) [PMID 32877691]; GLUD1 (IntAct/BioGRID) [PMID 20186120].
MRPL58 interacts with GRPEL1 (IntAct/BioGRID) [PMID 20186120, 32877691]; GRSF1 (IntAct/BioGRID) [PMID 20186120, 32877691]; GTPBP10 (IntAct/BioGRID) [PMID 20186120, 32877691]; GUF1 (BioGRID) [PMID 32877691]; H1-7 (BioGRID) [PMID 33961781]; HADH (BioGRID) [PMID 32877691]; HADHA (IntAct/BioGRID) [PMID 20186120, 32877691]; HARS2 (IntAct/BioGRID) [PMID 20186120, 32877691]; HDHD5 (IntAct/BioGRID) [PMID 20186120]; HEXIM1 (BioGRID) [PMID 29845934]; HINT2 (BioGRID) [PMID 32877691]; HK1 (IntAct/BioGRID) [PMID 20186120]; HMGA1 (BioGRID) [PMID 32877691]; HNRNPA1 (BioGRID) [PMID 25324306, 26186194]; HNRNPA3 (BioGRID) [PMID 32877691]; HNRNPAB (BioGRID) [PMID 32877691]; HNRNPDL (IntAct/BioGRID) [PMID 20186120, 26186194, 32877691]; HNRNPK (BioGRID) [PMID 32877691]; HNRNPL (BioGRID) [PMID 32877691]; HNRNPR (BioGRID) [PMID 32877691]; HNRNPU (BioGRID) [PMID 22939629]; HNRNPUL1 (BioGRID) [PMID 32877691]; HSCB (BioGRID) [PMID 33957083]; HSD17B10 (IntAct/BioGRID) [PMID 20186120, 32877691]; HSDL2 (BioGRID) [PMID 32877691].
MRPL58 interacts with HSPA1A (IntAct) [PMID 20186120]; HSPA1B (IntAct) [PMID 20186120]; HSPA9 (IntAct/BioGRID) [PMID 20186120]; HSPD1 (IntAct/BioGRID) [PMID 20186120]; IARS2 (BioGRID) [PMID 32877691]; IBA57 (BioGRID) [PMID 32877691]; IGF2BP2 (IntAct/BioGRID) [PMID 20186120, 32877691]; ILF2 (BioGRID) [PMID 22939629]; IMMT (IntAct/BioGRID) [PMID 20186120]; ISCA1 (IntAct/BioGRID) [PMID 20186120]; JUN (IntAct) [PMID 25609649]; KARS1 (IntAct/BioGRID) [PMID 20186120]; KGD4 (BioGRID) [PMID 32877691]; LAMB3 (IntAct/BioGRID) [PMID 26496610]; LARP7 (BioGRID) [PMID 29845934]; LARS2 (BioGRID) [PMID 32877691]; LETM1 (IntAct/BioGRID) [PMID 20186120, 32877691]; LIN28A (BioGRID) [PMID 24778252]; LONP1 (IntAct/BioGRID) [PMID 20186120]; LRPPRC (IntAct/BioGRID) [PMID 20186120, 26496610, 32877691]; LRRK2 (IntAct) [PMID 31046837]; LUC7L (BioGRID) [PMID 32877691]; MACROH2A1 (BioGRID) [PMID 32877691]; MALSU1 (IntAct/BioGRID) [PMID 20186120, 28892042, 33961781]; MCAT (IntAct/BioGRID) [PMID 20186120].
MRPL58 interacts with MCC (IntAct) [PMID 17353931]; MCCC2 (IntAct/BioGRID) [PMID 20186120]; MCU (IntAct/BioGRID) [PMID 20186120]; MCUB (BioGRID) [PMID 32877691]; MDH2 (BioGRID) [PMID 32877691]; ME2 (IntAct/BioGRID) [PMID 20186120]; METTL15 (BioGRID) [PMID 32877691]; METTL17 (IntAct/BioGRID) [PMID 20186120, 32877691]; MGME1 (BioGRID) [PMID 32877691]; MGST3 (IntAct) [PMID 29568061]; MIEF1 (IntAct) [PMID 28892042]; MMAB (IntAct/BioGRID) [PMID 20186120, 32877691]; MMUT (IntAct/BioGRID) [PMID 20186120]; MOV10 (IntAct/BioGRID) [PMID 20186120]; MRM1 (IntAct/BioGRID) [PMID 20186120, 29568061]; MRM3 (IntAct/BioGRID) [PMID 20186120, 32877691]; MRPL1 (IntAct/BioGRID) [PMID 20186120, 26496610, 32877691]; MRPL10 (IntAct/BioGRID) [PMID 20186120, 22939629, 25278503, 28514442, 28892042, 32737313 and 2 more]; MRPL11 (IntAct/BioGRID) [PMID 20186120, 25278503, 28892042, 32737313, 32877691]; MRPL12 (IntAct/BioGRID) [PMID 20186120, 22939629, 23892058, 28514442, 32737313, 32877691 and 1 more]; MRPL13 (IntAct/BioGRID) [PMID 20186120, 22939629, 25278503, 28892042, 32737313, 32877691 and 1 more]; MRPL14 (IntAct/BioGRID) [PMID 20186120, 25278503, 28892042, 32737313, 32877691]; MRPL15 (IntAct/BioGRID) [PMID 20186120, 25278503, 28892042, 32737313, 32877691]; MRPL16 (IntAct/BioGRID) [PMID 20186120, 25278503, 28892042, 32737313, 32877691]; MRPL17 (IntAct/BioGRID) [PMID 20186120, 25278503, 28892042, 32737313, 32877691].
MRPL58 interacts with MRPL18 (IntAct/BioGRID) [PMID 20186120, 25278503, 26344197, 28892042, 32877691, 33961781]; MRPL19 (IntAct/BioGRID) [PMID 20186120, 25278503, 26344197, 28892042, 32737313, 32877691]; MRPL2 (IntAct/BioGRID) [PMID 20186120, 25278503, 28892042, 32737313, 32877691, 33961781]; MRPL20 (IntAct/BioGRID) [PMID 20186120, 25278503, 28892042, 32737313, 32877691]; MRPL21 (IntAct/BioGRID) [PMID 20186120, 25278503, 28892042, 32737313, 32877691]; MRPL22 (IntAct/BioGRID) [PMID 20186120, 25278503, 28892042, 32877691]; MRPL23 (IntAct/BioGRID) [PMID 20186120, 22939629, 25278503, 28892042, 32737313, 32877691]; MRPL24 (IntAct/BioGRID) [PMID 20186120, 25278503, 28892042, 32737313, 32877691]; MRPL27 (IntAct/BioGRID) [PMID 20186120, 25278503, 28892042, 32737313, 32877691, 33961781]; MRPL28 (IntAct/BioGRID) [PMID 20186120, 25278503, 26186194, 28514442, 28892042, 32737313 and 2 more]; MRPL3 (IntAct/BioGRID) [PMID 20186120, 22939629, 23892058, 25278503, 28892042, 32737313 and 1 more]; MRPL30 (IntAct/BioGRID) [PMID 25278503, 28892042, 32737313, 32877691, 33961781]; MRPL32 (IntAct/BioGRID) [PMID 20186120, 25278503, 28892042, 32737313, 32877691]; MRPL33 (IntAct/BioGRID) [PMID 25278503, 28892042, 32737313, 32877691, 33961781]; MRPL34 (IntAct/BioGRID) [PMID 25278503, 28892042, 32737313, 32877691]; MRPL35 (IntAct/BioGRID) [PMID 25278503, 28892042, 32737313, 32877691]; MRPL36 (IntAct) [PMID 25278503, 28892042, 32737313]; MRPL37 (IntAct/BioGRID) [PMID 20186120, 25278503, 26186194, 26344197, 28892042, 32737313 and 2 more]; MRPL38 (IntAct/BioGRID) [PMID 25278503, 28892042, 32737313, 32877691]; MRPL39 (IntAct/BioGRID) [PMID 20186120, 22939629, 25278503, 26186194, 26344197, 28514442 and 4 more]; MRPL4 (IntAct/BioGRID) [PMID 20186120, 22939629, 25278503, 26186194, 28514442, 28892042 and 3 more]; MRPL40 (IntAct/BioGRID) [PMID 20186120, 25278503, 28892042, 32737313, 32877691]; MRPL41 (IntAct/BioGRID) [PMID 20186120, 22939629, 25278503, 28514442, 28892042, 32737313 and 2 more]; MRPL42 (IntAct/BioGRID) [PMID 22939629, 25278503, 28514442, 28892042, 32737313, 32877691 and 1 more]; MRPL43 (IntAct/BioGRID) [PMID 20186120, 25278503, 28892042, 32737313, 32877691].
MRPL58 interacts with MRPL44 (IntAct/BioGRID) [PMID 20186120, 25278503, 28892042, 32737313, 32877691]; MRPL45 (IntAct/BioGRID) [PMID 20186120, 25278503, 28892042, 32737313, 32877691]; MRPL46 (IntAct/BioGRID) [PMID 20186120, 25278503, 28892042, 32737313, 32877691]; MRPL47 (IntAct/BioGRID) [PMID 20186120, 25278503, 26186194, 26344197, 28514442, 28892042 and 3 more]; MRPL48 (IntAct/BioGRID) [PMID 20186120, 25278503, 28892042, 32737313, 32877691]; MRPL49 (IntAct/BioGRID) [PMID 20186120, 25278503, 28892042, 32737313, 32877691]; MRPL50 (IntAct/BioGRID) [PMID 20186120, 25278503, 26496610, 28514442, 28892042, 32737313 and 2 more]; MRPL51 (IntAct/BioGRID) [PMID 20186120, 22939629, 25278503, 28892042, 32737313, 32877691 and 1 more]; MRPL52 (IntAct/BioGRID) [PMID 22939629, 25278503, 28892042, 32877691, 33961781]; MRPL53 (IntAct/BioGRID) [PMID 25278503, 28892042, 32737313, 32877691, 33961781]; MRPL54 (IntAct/BioGRID) [PMID 20186120, 28892042, 32737313]; MRPL55 (IntAct/BioGRID) [PMID 20186120, 22939629, 28892042, 32737313, 32877691]; MRPL57 (IntAct) [PMID 25278503, 28892042, 32737313]; MRPL9 (IntAct/BioGRID) [PMID 20186120, 25278503, 26496610, 28892042, 32737313, 32877691]; MRPS10 (IntAct/BioGRID) [PMID 20186120, 32737313, 32877691]; MRPS11 (IntAct/BioGRID) [PMID 20186120, 32737313, 32877691]; MRPS12 (IntAct/BioGRID) [PMID 32737313, 32877691]; MRPS14 (IntAct/BioGRID) [PMID 20186120, 32737313, 32877691]; MRPS15 (IntAct/BioGRID) [PMID 20186120, 32737313]; MRPS16 (IntAct/BioGRID) [PMID 20186120, 32737313, 32877691]; MRPS17 (IntAct/BioGRID) [PMID 20186120, 32737313, 32877691]; MRPS18A (IntAct/BioGRID) [PMID 20186120, 25278503, 28892042, 32737313, 32877691]; MRPS18B (IntAct/BioGRID) [PMID 20186120, 23892058, 32737313, 32877691]; MRPS18C (IntAct/BioGRID) [PMID 32737313, 32877691]; MRPS2 (IntAct/BioGRID) [PMID 20186120, 32737313, 32877691].
MRPL58 interacts with MRPS21 (IntAct/BioGRID) [PMID 20186120, 32737313]; MRPS22 (IntAct/BioGRID) [PMID 20186120, 32737313, 32877691]; MRPS23 (IntAct/BioGRID) [PMID 20186120, 32737313, 32877691]; MRPS24 (IntAct/BioGRID) [PMID 20186120, 32737313, 32877691]; MRPS25 (IntAct/BioGRID) [PMID 20186120, 32737313, 32877691]; MRPS26 (IntAct/BioGRID) [PMID 20186120, 32737313, 32877691]; MRPS27 (IntAct/BioGRID) [PMID 20186120, 32737313, 32877691]; MRPS28 (IntAct/BioGRID) [PMID 20186120, 22939629, 32737313, 32877691]; MRPS30 (IntAct/BioGRID) [PMID 20186120, 25278503, 26186194, 28514442, 28892042, 32737313 and 2 more]; MRPS31 (IntAct/BioGRID) [PMID 20186120, 32737313, 32877691]; MRPS33 (IntAct/BioGRID) [PMID 32737313, 32877691]; MRPS34 (IntAct/BioGRID) [PMID 20186120, 32737313, 32877691]; MRPS35 (IntAct/BioGRID) [PMID 20186120, 32737313, 32877691]; MRPS5 (IntAct/BioGRID) [PMID 20186120, 32737313, 32877691]; MRPS6 (IntAct/BioGRID) [PMID 20186120, 32737313, 32877691]; MRPS7 (IntAct/BioGRID) [PMID 20186120, 32737313, 32877691]; MRPS9 (IntAct/BioGRID) [PMID 20186120, 32737313, 32877691]; MRRF (IntAct/BioGRID) [PMID 20186120, 32877691]; MT-CO2 (IntAct/BioGRID) [PMID 20186120]; MTERF1 (IntAct/BioGRID) [PMID 20186120]; MTERF3 (IntAct/BioGRID) [PMID 20186120, 32877691]; MTERF4 (IntAct/BioGRID) [PMID 20186120]; MTG1 (IntAct/BioGRID) [PMID 20186120]; MTG2 (BioGRID) [PMID 32877691]; MTHFD1 (BioGRID) [PMID 22939629].
MRPL58 interacts with MTIF2 (IntAct/BioGRID) [PMID 20186120, 32877691]; MTIF3 (BioGRID) [PMID 32877691]; MTNAP1 (BioGRID) [PMID 32877691]; MTPAP (IntAct/BioGRID) [PMID 20186120, 32877691]; MTRES1 (IntAct/BioGRID) [PMID 20186120, 32877691]; MTRF1 (BioGRID) [PMID 32877691]; MTRF1L (BioGRID) [PMID 32877691]; MTRFR (BioGRID) [PMID 32877691]; MYC (BioGRID) [PMID 35013218]; MYCN (BioGRID) [PMID 35013218]; NDUFA12 (BioGRID) [PMID 32877691]; NDUFA13 (IntAct/BioGRID) [PMID 20186120]; NDUFA2 (BioGRID) [PMID 22939629, 32877691]; NDUFA5 (BioGRID) [PMID 32877691]; NDUFA6 (BioGRID) [PMID 32877691]; NDUFA7 (BioGRID) [PMID 32877691]; NDUFA9 (IntAct/BioGRID) [PMID 20186120, 32877691]; NDUFAB1 (IntAct) [PMID 28892042]; NDUFAF1 (BioGRID) [PMID 32877691]; NDUFAF2 (BioGRID) [PMID 32877691]; NDUFAF3 (IntAct/BioGRID) [PMID 20186120]; NDUFAF4 (BioGRID) [PMID 32877691]; NDUFB5 (BioGRID) [PMID 22939629]; NDUFB7 (BioGRID) [PMID 22939629]; NDUFS1 (IntAct/BioGRID) [PMID 20186120, 32877691].
MRPL58 interacts with NDUFS2 (IntAct/BioGRID) [PMID 20186120, 32877691]; NDUFS3 (IntAct/BioGRID) [PMID 20186120, 32877691]; NDUFS4 (BioGRID) [PMID 32877691]; NDUFS6 (BioGRID) [PMID 32877691]; NDUFS7 (BioGRID) [PMID 32877691]; NDUFS8 (IntAct/BioGRID) [PMID 20186120, 32877691]; NDUFV1 (IntAct/BioGRID) [PMID 20186120, 32877691]; NDUFV2 (BioGRID) [PMID 32877691]; NDUFV3 (BioGRID) [PMID 32877691]; NFS1 (BioGRID) [PMID 32877691]; NFX1 (BioGRID) [PMID 31059266]; NGRN (IntAct/BioGRID) [PMID 20186120, 32877691]; NIPSNAP1 (IntAct/BioGRID) [PMID 20186120, 32877691]; NME4 (IntAct/BioGRID) [PMID 20186120, 32877691]; NNT (BioGRID) [PMID 32877691]; NOA1 (IntAct/BioGRID) [PMID 20186120, 32877691]; NPM1 (BioGRID) [PMID 23402259]; NSUN4 (IntAct/BioGRID) [PMID 20186120]; OAT (IntAct/BioGRID) [PMID 20186120]; OGDH (BioGRID) [PMID 32877691]; OXA1L (IntAct/BioGRID) [PMID 20186120]; PAM16 (BioGRID) [PMID 32877691]; PARS2 (IntAct/BioGRID) [PMID 20186120]; PCCB (IntAct/BioGRID) [PMID 20186120]; PDE12 (BioGRID) [PMID 32877691].
MRPL58 interacts with PDHA1 (BioGRID) [PMID 32877691]; PDHB (BioGRID) [PMID 32877691]; PDK1 (IntAct/BioGRID) [PMID 29568061, 32877691]; PDK3 (IntAct/BioGRID) [PMID 20186120, 32877691]; PDPR (BioGRID) [PMID 32877691]; PGAM5 (IntAct/BioGRID) [PMID 20186120]; PHB1 (IntAct/BioGRID) [PMID 20186120, 32877691]; PHB2 (IntAct/BioGRID) [PMID 20186120]; PLEKHA4 (BioGRID) [PMID 31091453]; PMPCA (IntAct/BioGRID) [PMID 20186120, 32877691]; PMPCB (IntAct/BioGRID) [PMID 20186120, 32877691]; PNPT1 (IntAct/BioGRID) [PMID 20186120, 32877691]; POLDIP2 (IntAct/BioGRID) [PMID 20186120, 32877691]; POLG (BioGRID) [PMID 32877691]; POLRMT (IntAct/BioGRID) [PMID 20186120, 32877691]; PPIF (BioGRID) [PMID 32877691]; PPT2 (BioGRID) [PMID 22939629]; PRDX3 (BioGRID) [PMID 32877691]; PRDX4 (IntAct/BioGRID) [PMID 20186120]; PRDX5 (IntAct/BioGRID) [PMID 20186120]; PRORP (IntAct/BioGRID) [PMID 20186120, 32877691]; PTCD1 (IntAct/BioGRID) [PMID 20186120]; PTCD3 (IntAct/BioGRID) [PMID 20186120, 32737313, 32877691]; PUS1 (IntAct/BioGRID) [PMID 20186120]; PUSL1 (IntAct/BioGRID) [PMID 20186120].
MRPL58 interacts with PYCR1 (BioGRID) [PMID 32877691]; PYCR2 (IntAct/BioGRID) [PMID 20186120, 32877691]; QRSL1 (BioGRID) [PMID 32877691]; RAF1 (BioGRID) [PMID 36244648]; RARA (BioGRID) [PMID 23402259]; RARS2 (IntAct/BioGRID) [PMID 20186120, 32877691]; RBFA (IntAct) [PMID 20186120]; RBMS2 (BioGRID) [PMID 33961781]; RBMS3 (BioGRID) [PMID 26186194]; RCC1L (IntAct/BioGRID) [PMID 20186120, 32877691]; RHOG (BioGRID) [PMID 31871319]; RPL10 (BioGRID) [PMID 33961781]; RPL13 (BioGRID) [PMID 26186194]; RPL14 (BioGRID) [PMID 22939629]; RPL19 (BioGRID) [PMID 33961781]; RPL26 (BioGRID) [PMID 33961781]; RPL27A (BioGRID) [PMID 33961781]; RPL3 (BioGRID) [PMID 22939629]; RPL37 (BioGRID) [PMID 33961781]; RPL4 (BioGRID) [PMID 22939629]; RPL6 (BioGRID) [PMID 26186194]; RPS15 (BioGRID) [PMID 22939629]; RPS18 (BioGRID) [PMID 22939629]; RPS8 (IntAct/BioGRID) [PMID 26186194, 28514442, 33961781]; RPUSD3 (IntAct/BioGRID) [PMID 20186120].
MRPL58 interacts with RPUSD4 (IntAct/BioGRID) [PMID 20186120, 32877691]; RRP1 (BioGRID) [PMID 32877691]; SARS2 (IntAct/BioGRID) [PMID 20186120]; SDHA (IntAct/BioGRID) [PMID 20186120]; SFXN1 (IntAct/BioGRID) [PMID 20186120]; SHMT2 (IntAct/BioGRID) [PMID 20186120, 32877691]; SIKE1 (IntAct/BioGRID) [PMID 26496610]; SLC25A1 (IntAct/BioGRID) [PMID 20186120]; SLC25A10 (IntAct/BioGRID) [PMID 20186120]; SLC25A11 (IntAct/BioGRID) [PMID 20186120]; SLC25A12 (IntAct/BioGRID) [PMID 20186120]; SLC25A13 (IntAct/BioGRID) [PMID 20186120]; SLC25A18 (IntAct/BioGRID) [PMID 20186120]; SLC25A3 (IntAct/BioGRID) [PMID 20186120]; SLC25A4 (IntAct/BioGRID) [PMID 20186120]; SLC25A5 (IntAct/BioGRID) [PMID 20186120]; SLC25A6 (IntAct/BioGRID) [PMID 20186120]; SLIRP (IntAct/BioGRID) [PMID 20186120, 32877691]; SLX4 (IntAct) [PMID 19596235]; SRSF3 (BioGRID) [PMID 22939629]; SSBP1 (IntAct/BioGRID) [PMID 20186120, 22453275, 32877691]; STOML2 (IntAct/BioGRID) [PMID 20186120, 32877691]; SUCLA2 (IntAct/BioGRID) [PMID 20186120, 32877691]; SUPV3L1 (IntAct/BioGRID) [PMID 20186120, 32877691]; SYNCRIP (BioGRID) [PMID 22939629].
MRPL58 interacts with SYNE1 (BioGRID) [PMID 22939629]; SYNE2 (BioGRID) [PMID 22939629]; SYNJ2BP (BioGRID) [PMID 22939629]; TACO1 (BioGRID) [PMID 32877691]; TARS2 (IntAct/BioGRID) [PMID 20186120]; TBRG4 (BioGRID) [PMID 32877691]; TEFM (IntAct/BioGRID) [PMID 20186120, 32877691]; TFAM (IntAct/BioGRID) [PMID 20186120, 22453275, 32877691]; TFB1M (IntAct) [PMID 20186120]; THNSL1 (IntAct/BioGRID) [PMID 20186120, 32877691]; TIMM21 (IntAct) [PMID 20186120]; TIMM44 (BioGRID) [PMID 32877691]; TMEM70 (BioGRID) [PMID 32877691]; TMLHE (IntAct) [PMID 20186120]; TOP1 (IntAct/BioGRID) [PMID 20186120]; TRIM67 (BioGRID) [PMID 36215168]; TRMT10C (IntAct/BioGRID) [PMID 20186120, 32877691]; TRMT61B (IntAct/BioGRID) [PMID 29568061, 32877691]; TRUB2 (IntAct/BioGRID) [PMID 20186120, 32877691]; TSFM (BioGRID) [PMID 32877691]; TUFM (IntAct/BioGRID) [PMID 20186120, 32877691]; TWNK (IntAct/BioGRID) [PMID 20186120, 32877691]; UQCRC1 (IntAct/BioGRID) [PMID 20186120]; UQCRC2 (IntAct/BioGRID) [PMID 20186120]; UQCRFS1 (IntAct/BioGRID) [PMID 20186120, 22939629].
MRPL58 interacts with VARS2 (IntAct/BioGRID) [PMID 20186120, 32877691]; VDAC1 (IntAct/BioGRID) [PMID 20186120]; VDAC3 (IntAct/BioGRID) [PMID 20186120]; VHL (IntAct) [PMID 17353931]; VWA8 (BioGRID) [PMID 32877691]; WARS2 (BioGRID) [PMID 32877691]; YARS2 (IntAct/BioGRID) [PMID 20186120]; YBX1 (BioGRID) [PMID 33961781]; YBX2 (BioGRID) [PMID 33961781]; YME1L1 (IntAct/BioGRID) [PMID 20186120]; ZNF226 (IntAct/BioGRID) [PMID 30021884]; ZRANB1 (BioGRID) [PMID 35944360].
MRPL58 is in a complex with GADD45GIP1 (IntAct) [PMID 14681455, 25838379, 26789594, 27023846]; MRPL1 (IntAct) [PMID 14681455, 25838379, 26789594, 27023846]; MRPL10 (IntAct) [PMID 14681455, 25838379, 26789594, 27023846]; MRPL11 (IntAct) [PMID 14681455, 25838379, 26789594, 27023846]; MRPL12 (IntAct) [PMID 14681455, 25838379, 26789594, 27023846]; MRPL13 (IntAct) [PMID 14681455, 25838379, 26789594, 27023846]; MRPL14 (IntAct) [PMID 14681455, 25838379, 26789594, 27023846]; MRPL15 (IntAct) [PMID 14681455, 25838379, 26789594, 27023846]; MRPL16 (IntAct) [PMID 14681455, 25838379, 26789594, 27023846]; MRPL17 (IntAct) [PMID 14681455, 25838379, 26789594, 27023846]; MRPL18 (IntAct) [PMID 14681455, 25838379, 26789594, 27023846]; MRPL19 (IntAct) [PMID 14681455, 25838379, 26789594, 27023846]; MRPL2 (IntAct) [PMID 14681455, 25838379, 26789594, 27023846]; MRPL20 (IntAct) [PMID 14681455, 25838379, 26789594, 27023846]; MRPL21 (IntAct) [PMID 14681455, 25838379, 26789594, 27023846]; MRPL22 (IntAct) [PMID 14681455, 25838379, 26789594, 27023846]; MRPL23 (IntAct) [PMID 14681455, 25838379, 26789594, 27023846]; MRPL24 (IntAct) [PMID 14681455, 25838379, 26789594, 27023846]; MRPL27 (IntAct) [PMID 14681455, 25838379, 26789594, 27023846]; MRPL28 (IntAct) [PMID 14681455, 25838379, 26789594, 27023846]; MRPL3 (IntAct) [PMID 14681455, 25838379, 26789594, 27023846]; MRPL30 (IntAct) [PMID 14681455, 25838379, 26789594, 27023846]; MRPL32 (IntAct) [PMID 14681455, 25838379, 26789594, 27023846]; MRPL33 (IntAct) [PMID 14681455, 25838379, 26789594, 27023846]; MRPL34 (IntAct) [PMID 14681455, 25838379, 26789594, 27023846].
MRPL58 is in a complex with MRPL35 (IntAct) [PMID 14681455, 25838379, 26789594, 27023846]; MRPL36 (IntAct) [PMID 14681455, 25838379, 26789594, 27023846]; MRPL37 (IntAct) [PMID 14681455, 25838379, 26789594, 27023846]; MRPL38 (IntAct) [PMID 14681455, 25838379, 26789594, 27023846]; MRPL39 (IntAct) [PMID 14681455, 25838379, 26789594, 27023846]; MRPL4 (IntAct) [PMID 14681455, 25838379, 26789594, 27023846]; MRPL40 (IntAct) [PMID 14681455, 25838379, 26789594, 27023846]; MRPL41 (IntAct) [PMID 14681455, 25838379, 26789594, 27023846]; MRPL42 (IntAct) [PMID 14681455, 25838379, 26789594, 27023846]; MRPL43 (IntAct) [PMID 14681455, 25838379, 26789594, 27023846]; MRPL44 (IntAct) [PMID 14681455, 25838379, 26789594, 27023846]; MRPL45 (IntAct) [PMID 14681455, 25838379, 26789594, 27023846]; MRPL46 (IntAct) [PMID 14681455, 25838379, 26789594, 27023846]; MRPL47 (IntAct) [PMID 14681455, 25838379, 26789594, 27023846]; MRPL48 (IntAct) [PMID 14681455, 25838379, 26789594, 27023846]; MRPL49 (IntAct) [PMID 14681455, 25838379, 26789594, 27023846]; MRPL50 (IntAct) [PMID 14681455, 25838379, 26789594, 27023846]; MRPL51 (IntAct) [PMID 14681455, 25838379, 26789594, 27023846]; MRPL52 (IntAct) [PMID 14681455, 25838379, 26789594, 27023846]; MRPL53 (IntAct) [PMID 14681455, 25838379, 26789594, 27023846]; MRPL54 (IntAct) [PMID 14681455, 25838379, 26789594, 27023846]; MRPL55 (IntAct) [PMID 14681455, 25838379, 26789594, 27023846]; MRPL57 (IntAct) [PMID 14681455, 25838379, 26789594, 27023846]; MRPL9 (IntAct) [PMID 14681455, 25838379, 26789594, 27023846]; MRPS18A (IntAct) [PMID 14681455, 25838379, 26789594, 27023846].
MRPL58 is in a complex with MRPS30 (IntAct) [PMID 14681455, 25838379, 26789594, 27023846].